Organism: Caenorhabditis elegans
Source: WormEnrichr library GO Biological Process GeneRIF
Set type: genes linked to the term through PubMed papers that mention both

Genes (34):
casy-1 unc-122 cca-1 cpx-1 rho-1 syd-2 nlp-12 unc-50 rig-3 slo-1 nrx-1 skn-1 dpy-23 unc-68 chc-1 gar-3 itsn-1 dyb-1 unc-80 nlg-1 wsp-1 drn-1 unc-31 unc-18 rep-1
mbl-1 unc-77 acr-12 sphk-1 dab-1 fsn-1 rab-3 unc-10 tom-1

Gene list: neuromuscular synaptic transmission (GO:0007274)
